r5 part of basolateral reticular formation
Mus musculus, Enrichr library Allen Brain Atlas

Set type: genes expressed above or below the brain average in a brain structure
Resource: http://www.brain-map.org/

Up-regulated or higher (301):
Thumpd1, Pglyrp2, Napsa, Ttc9c, Cd69, Spryd4, Lrrc69, Stat1, ZNF420, Slc27a3, Mospd1, C14ORF119, Crygs, Trim7, Wee2, Dnajc1, Tnni3k, Tmem39a, KIAA1324L, Mfsd6l, Exog, Letmd1, Tmem62, Clrn3, Wnt10b,
Prrx2, Aspdh, Mmp9, Arid3a, Lpp, Ublcp1, Rtn2, C1ql4, Cd302, Eya3, Prodh2, Adamtsl5, Hmox1, Pycr2, Styxl1, Carhsp1, Arrdc5, Plac8, Rap2c, Phox2a, Prap1, Stk24, Pycr3, Pask, Aspg,
Pcyt1b, Gsdmd, Hsf2bp, Optn, Ppip5k2, Tbc1d2b, Tmem143, Kcnk9, C14ORF80, Rraga, Rfk, Acadm, Gsta3, Echs1, E4f1, Il36a, Ythdf2, Myc, Nat1, Kat5, Atic, Pnliprp1, Ano4, Abcc2, Tmigd1,
Pigz, Adrb2, Tlcd2, Pgr, Ttll12, Klhl15, Angpt4, Itpkc, Ddx47, Ccdc116, Coq7, Gtf3c6, Surf6, Zc3hc1, Msgn1, Enox2, OR1I1, Ttn, Exosc3, Klf1, Fsip2, Zfp654, Shcbp1, Trmt11, Samd11,
Crbn, Folr2, Pld1, Gjb1, Blmh, Edn3, Higd1c, Gsdme, Adamtsl4, Ttbk1, Plac8l1, Gstm1, Prss42, Dipk1a, Prr18, Alkbh4, Tsc22d4, Gfi1b, Dcun1d1, Traf7, Rnd3, Adam28, Impg1, Bcl6b, Gfus,
Steap4, Ppih, Mcam, Atg7, Wnt2b, Rinl, Ctxn2, Spmap2, Slc35a3, Armcx3, Tubb4a, Upb1, T, Slc18a3, Metap1, Klhl24, Rbm4b, Ubd, Tmem38b, Usp50, Tmprss12, Ocm, Spp1, Pex14, Tars1,
Sgpp2, Slc38a4, Zfp503, S100b, Upf2, Flt1, Cyp7a1, Ndufs6, Cnot6, Plg, Cd48, Fshb, Fam89b, Emilin2, Pde6b, Rida, Slc36a4, Efna4, Ptpru, Kdm5d, Tm7sf2, Spaca3, Usp44, Ei24, Calcb,
Samd3, Hoxb13, Scpep1, Tgfb1i1, Chd9, Rel, Plxna3, Spsb2, Il22ra1, Tbxas1, Allc, Bbox1, Spink5, Cysltr2, Parp16, Sigirr, Gstm3, Pilrb1, Aqp9, Axin1, Syt15, Armcx6, Fancm, Chrna1, Relb,
Gja3, Sv2c, Adamdec1, Nhlh1, C1ORF158, Gcsh, Tyw1, Hmgxb3, Hmg20b, Eral1, Plcd1, Mnat1, Pgghg, Dsp, Entpd3, Phospho2, Cc2d1b, Kcna10, Esyt1, Ghrh, Slc45a3, Or8d4, Kif12, Ube2q2, Mlana,
C12ORF65, Fbxo17, Atox1, Cdv3, Zfp3, Calhm4, Fanca, Gtf3c5, Entpd6, Adgrg2, Nod2, Smurf1, Bpifb1, Nsun4, Cast, Skp2, Mospd3, Slc39a14, C16ORF86, Pars2, Stat2, Ercc5, Tonsl, Nr1d1, Syce2,
Mthfsd, Nudt7, Nodal, Prss37, S1pr4, Ttf2, Agr2, Hao1, TAS2R60, Ctrc, Wnt4, Krt16, Lrrc27, Zcwpw1, Slc16a12, Rpl12, Abraxas2, Nox1, Asb9, Slc16a10, Spaca7, Srprb, Exosc4, Dhrs3, Ptcd2,
Mrgprf, Prmt3, Mkrn1, Rpa2, Prss22, Sap30l, Hck, Neurod4, Slc1a7, Tbx15, Fst, Opa3, Mto1, Dbx1, Prrg4, Ccdc51, Abhd11, Atpsckmt, Rab30, Adamtsl2, Lrsam1, Zkscan6, Stk31, Ufc1, Iars2,
Usp39

Down-regulated or lower (300):
Actrt2 Adap2 Adsl Alas2 Aldob Alg3 Amotl2 Aph1b Apold1 Aqp2 Aqp3 Arglu1 Arhgap1 Arid5a As3mt Astn1 Atf5 Atp13a1 Atp7a Axin2 Bcor Bmp2 Bmp2k Brpf3 C1ORF112
C1qtnf3 C2ORF49 C2ORF50 C8ORF76 Cacna1g Calcrl Camk2a Capn6 Casp6 Ccdc82 Ccng1 Cdk1 Celf2 Cfi Chchd4 Clk4 Clps Cnfn Coch Col4a3 Commd2 Commd7 Cpne2 Cpne7 Cpsf7
Ctdsp1 Cxcl14 Cyba Cyld CYP21A2 Cyria Cytip Cyyr1 Dbx2 Dcaf12l2 Dclre1a Ddx5 Disp3 Dlk2 Dmrtb1 Dntt Dsc3 Dusp12 E2f2 E2f5 Ebf1 Echdc1 Ednrb Efcab9 Egfr
Elmo2 Ermap Ero1b Esm1 Fabp7 Fap Ffar2 Fiz1 Fkbp10 Foxj2 Frat2 Frmd6 Frmpd2 Fshr Gal3st2 Gal3st3 Galr3 Gata5 Gbx1 Gcm2 Gdf6 Gkn2 Gldc Gnb4 Gpr146
Gpr151 Gpr20 Gpr26 Gpr33 Gpr35 Grb7 Grk3 Grtp1 H2ac15 Hacl2 Hes5 Hmgn1 Hoxc12 Hpcal4 Hpdl Hps1 Htatsf1 Ifitm3 Ifrd2 Igsf9 Il17ra Il17re Ilk Irf5 Itgal
Kcne5 Kcnf1 Kcng3 Kcnk18 Kctd12 KIF4A Klf5 Klk12 Krt79 Lamp3 Lcmt2 Leng8 Lix1 LOC102288414 Lonrf3 Loxl4 Lpcat3 Lsm6 Lzic Map2k1 Map3k15 Marveld1 Mei1 Mesp1 Mgat5b
Mid1ip1 Mmd Mmp14 Morf4l2 Mov10 Mpdz Mpp7 Mpped2 Mrpl14 Msl1 Muc15 Mybph Ndst1 Ndufb11 Npas2 Npy1r Ntsr2 Nup88 Nwd1 Nxph3 Oip5 Or13a1 Or1l8 Or4d6 Or4e2
Or51b6 Or8i2 Osgep P2ry1 P2ry6 P3h3 Pcdhga10 Pcdhga5 Pcdhga8 Pcdhgb5 Pcsk1 Pdgfc Pdx1 Pdxp Pdzrn3 Plekhg6 Plxnc1 Podnl1 Polr2d Pou2f2 Pprc1 Pkd1 Prr15l Prr3 Prrg3
Prss33 Ptpn2 Ptpra Qpctl Qrfpr Rab21 Rcn1 Ripor2 Rnf215 Rp1l1 Rpgr Rpl21 Rs1 Rsph4a Safb Saxo2 Scn3a Scube2 Sdc2 Sdc3 Sdccag8 Sec61a1 Sema3f Sergef Sap130
Sfxn1 Sgip1 Shisa7 Six3 Slc16a11 Slc17a4 Slc1a3 Slc22a6 Slc25a38 Slc47a1 Slc52a2 Slc66a1 Slc68a1 Slc7a11 Smarca1 Smarcc2 Smpd3 Snx15 Snx33 Sp4 Sprn Sqor Srgap1 Srsf1 St14
St8sia6 Stk32b Stox2 Strc Synpr Syt1 Syt5 Tac1 Tcp11l2 Polk Tes Thbs4 Themis Thoc1 Ticam2 Tmem119 Tmem91 Tmprss11e Tnfrsf18 Tnrc18 Tom1l1 Tpm3 Tram1 Tram1l1 Trim40
Ttyh1 Tub Txn2 Ucma Unc5c Unc5d Unk Usp24 Vash1 Xbp1 Zbtb37 Zcchc24 Zer1 Zfp14 Zfp41 Zfp422 Zfp551 Zfp593 Zfp608 Zfp865 Zic1 ZNF43 ZNF613 ZNF616 ZNF91
